Organism: Rattus norvegicus
Source: Rat Genome Database disease ontology annotations
Evidence codes: ISO sequence orthology

Genes annotated directly (1):
- Adat3 (adenosine deaminase, tRNA-specific 3): ISO from OMIM

Disease: neurodevelopmental disorder with brain abnormalities, poor growth, and dysmorphic facies
An autosomal recessive intellectual developmental disorder that is characterized by global developmental delay with delayed walking, impaired intellectual development, and speech delay apparent from infancy or early childhood and that has material basis in homozygous mutation in the ADAT3 gene on chromosome 19p13.
Identifier: DOID:0081099
Synonyms: ADAT3-RELATED CONDITION; INTELLECTUAL DISABILITY-STRABISMUS SYNDROME; Mental Retardation, Autosomal Recessive 36; MRT36
Parent terms: is a autosomal recessive intellectual developmental disorder
